Organism: Mus musculus
Source: miEAA, GO Annotations indirect mature

microRNAs (23):
mmu-miR-340-5p mmu-miR-367-3p mmu-miR-679-3p mmu-let-7b-5p mmu-miR-1a-3p mmu-miR-9-5p mmu-miR-363-3p mmu-miR-541-5p mmu-miR-92b-3p mmu-miR-370-3p mmu-miR-15a-5p mmu-miR-1931 mmu-miR-25-3p mmu-miR-32-5p mmu-miR-188-5p mmu-miR-324-3p mmu-miR-92a-3p mmu-miR-99b-5p mmu-miR-206-3p mmu-miR-26a-5p mmu-miR-466l-3p mmu-miR-666-3p mmu-miR-758-3p

microRNA set: regulation of translation at synapse, modulating synaptic transmission (GO:0099547)
